# succinyl-CoA metabolic process (GO:0006104)

Organism: Homo sapiens
Source: miEAA, GO Annotations indirect mature

microRNAs (64):
- hsa-miR-1-3p
- hsa-miR-106a-5p
- hsa-miR-122-5p
- hsa-miR-124-3p
- hsa-miR-125a-5p
- hsa-miR-1293
- hsa-miR-1301-3p
- hsa-miR-1321
- hsa-miR-149-3p
- hsa-miR-151a-5p
- hsa-miR-151b
- hsa-miR-16-5p
- hsa-miR-1914-3p
- hsa-miR-2278
- hsa-miR-2355-5p
- hsa-miR-2467-3p
- hsa-miR-30a-5p
- hsa-miR-3127-3p
- hsa-miR-3141
- hsa-miR-324-3p
- hsa-miR-335-5p
- hsa-miR-361-5p
- hsa-miR-3679-3p
- hsa-miR-4297
- hsa-miR-4326
- hsa-miR-4468
- hsa-miR-4483
- hsa-miR-4510
- hsa-miR-4651
- hsa-miR-4659a-3p
- hsa-miR-4659b-3p
- hsa-miR-4712-3p
- hsa-miR-4728-5p
- hsa-miR-4739
- hsa-miR-4756-5p
- hsa-miR-4779
- hsa-miR-503-5p
- hsa-miR-5194
- hsa-miR-552-5p
- hsa-miR-5581-5p
- hsa-miR-608
- hsa-miR-6127
- hsa-miR-6129
- hsa-miR-6130
- hsa-miR-6133
- hsa-miR-615-3p
- hsa-miR-627-3p
- hsa-miR-6734-3p
- hsa-miR-6738-5p
- hsa-miR-6756-3p
- hsa-miR-6782-5p
- hsa-miR-6785-5p
- hsa-miR-6793-3p
- hsa-miR-6832-3p
- hsa-miR-6873-5p
- hsa-miR-6875-3p
- hsa-miR-6883-5p
- hsa-miR-6887-3p
- hsa-miR-7-5p
- hsa-miR-891a-3p
- hsa-miR-92a-3p
- hsa-miR-92b-3p
- hsa-miR-92b-5p
- hsa-miR-93-3p
